# hsa00480 Glutathione metabolism

Organism: Homo sapiens
Source: miEAA, miRWalk Pathways mature

microRNAs (55):
- hsa-let-7a-5p
- hsa-let-7b-5p
- hsa-let-7e-5p
- hsa-let-7g-5p
- hsa-let-7i-5p
- hsa-miR-1-3p
- hsa-miR-100-5p
- hsa-miR-122-5p
- hsa-miR-1226-3p
- hsa-miR-124-3p
- hsa-miR-125a-5p
- hsa-miR-1260b
- hsa-miR-133a-3p
- hsa-miR-142-3p
- hsa-miR-149-5p
- hsa-miR-155-5p
- hsa-miR-15a-5p
- hsa-miR-15b-5p
- hsa-miR-16-5p
- hsa-miR-17-3p
- hsa-miR-181a-5p
- hsa-miR-183-5p
- hsa-miR-185-5p
- hsa-miR-186-5p
- hsa-miR-192-5p
- hsa-miR-193b-3p
- hsa-miR-196a-5p
- hsa-miR-197-3p
- hsa-miR-24-3p
- hsa-miR-26a-5p
- hsa-miR-26b-5p
- hsa-miR-30a-5p
- hsa-miR-30c-5p
- hsa-miR-320a-3p
- hsa-miR-324-3p
- hsa-miR-331-3p
- hsa-miR-335-5p
- hsa-miR-339-5p
- hsa-miR-340-3p
- hsa-miR-342-3p
- hsa-miR-346
- hsa-miR-34a-5p
- hsa-miR-423-5p
- hsa-miR-425-5p
- hsa-miR-455-3p
- hsa-miR-484
- hsa-miR-513a-3p
- hsa-miR-652-3p
- hsa-miR-7-1-3p
- hsa-miR-7-5p
- hsa-miR-744-5p
- hsa-miR-877-3p
- hsa-miR-92a-3p
- hsa-miR-92b-3p
- hsa-miR-96-5p
